Gene set: PC(22:5(4Z,7Z,10Z,13Z,16Z)/22:5(4Z,7Z,10Z,13Z,16Z))
Species: Homo sapiens
Database: Harmonizome dataset HMDB Metabolites of Enzymes
Link: http://www.hmdb.ca/metabolites/HMDB08680
Set type: metabolite
Association: protein-metabolite associations by manual literature curation
Measurement: association by literature curation

Genes (77):
- ABCB4 (ATP binding cassette subfamily B member 4)
- APOA5 (apolipoprotein A5)
- ARFGAP1 (ARF GTPase activating protein 1)
- ATP10A (ATPase phospholipid transporting 10A (putative))
- ATP10B (ATPase phospholipid transporting 10B (putative))
- ATP10D (ATPase phospholipid transporting 10D (putative))
- ATP11A (ATPase phospholipid transporting 11A)
- ATP11B (ATPase phospholipid transporting 11B (putative))
- ATP11C (ATPase phospholipid transporting 11C (ATP11C blood group))
- ATP8A1 (ATPase phospholipid transporting 8A1)
- ATP8A2 (ATPase phospholipid transporting 8A2)
- ATP8B1 (ATPase phospholipid transporting 8B1)
- ATP8B2 (ATPase phospholipid transporting 8B2)
- ATP8B3 (ATPase phospholipid transporting 8B3)
- ATP8B4 (ATPase phospholipid transporting 8B4 (putative))
- ATP9A (ATPase phospholipid transporting 9A)
- BDH1 (3-hydroxybutyrate dehydrogenase 1)
- CEPT1 (choline/ethanolamine phosphotransferase 1)
- CHKA (choline kinase alpha)
- CHPT1 (choline phosphotransferase 1)
- CLC (Charcot-Leyden crystal galectin)
- LCAT (lecithin-cholesterol acyltransferase)
- LPCAT1 (lysophosphatidylcholine acyltransferase 1)
- LPCAT2 (lysophosphatidylcholine acyltransferase 2)
- LPCAT3 (lysophosphatidylcholine acyltransferase 3)
- LRAT (lecithin retinol acyltransferase)
- LYPLA1 (lysophospholipase 1)
- LYPLA2 (lysophospholipase 2)
- MOGAT2 (monoacylglycerol O-acyltransferase 2)
- PCTP (phosphatidylcholine transfer protein)
- PCYT1A (phosphate cytidylyltransferase 1A, choline)
- PCYT1B (phosphate cytidylyltransferase 1B, choline)
- PEBP1 (phosphatidylethanolamine binding protein 1)
- PEBP4 (phosphatidylethanolamine binding protein 4)
- PEMT (phosphatidylethanolamine N-methyltransferase)
- PITPNA (phosphatidylinositol transfer protein alpha)
- PITPNB (phosphatidylinositol transfer protein beta)
- PITPNM1 (phosphatidylinositol transfer protein membrane associated 1)
- PITPNM2 (phosphatidylinositol transfer protein membrane associated 2)
- PITPNM3 (PITPNM family member 3)
- PLA2G10 (phospholipase A2 group X)
- PLA2G12A (phospholipase A2 group XIIA)
- PLA2G12B (phospholipase A2 group XIIB)
- PLA2G15 (phospholipase A2 group XV)
- PLA2G1B (phospholipase A2 group IB)
- PLA2G2A (phospholipase A2 group IIA)
- PLA2G2C (phospholipase A2 group IIC)
- PLA2G2D (phospholipase A2 group IID)
- PLA2G2E (phospholipase A2 group IIE)
- PLA2G2F (phospholipase A2 group IIF)
- PLA2G3 (phospholipase A2 group III)
- PLA2G4A (phospholipase A2 group IVA)
- PLA2G4B (phospholipase A2 group IVB)
- PLA2G4C (phospholipase A2 group IVC)
- PLA2G4D (phospholipase A2 group IVD)
- PLA2G4E (phospholipase A2 group IVE)
- PLA2G4F (phospholipase A2 group IVF)
- PLA2G5 (phospholipase A2 group V)
- PLA2G6 (phospholipase A2 group VI)
- PLB1 (phospholipase B1)
- PLCD3 (phospholipase C delta 3)
- PLD1 (phospholipase D1)
- PLD2 (phospholipase D2)
- PLD3 (phospholipase D family member 3)
- PLD4 (phospholipase D family member 4)
- PLD6 (phospholipase D family member 6)
- PLSCR1 (phospholipid scramblase 1)
- PLSCR2 (phospholipid scramblase 2)
- PLSCR3 (phospholipid scramblase 3)
- PLSCR4 (phospholipid scramblase 4)
- PLSCR5 (phospholipid scramblase family member 5)
- PLTP (phospholipid transfer protein)
- PNPLA6 (patatin like domain 6, lysophospholipase)
- PTDSS1 (phosphatidylserine synthase 1)
- SCGB1A1 (secretoglobin family 1A member 1)
- SGMS1 (sphingomyelin synthase 1)
- SGMS2 (sphingomyelin synthase 2)
